Glycosylphosphatidylinositol Biosynthesis Defect 1
Homo sapiens, Rat Genome Database disease ontology annotations

Identifier: DOID:9007061
Synonyms: GPIBD1; HYPERCOAGULABILITY SYNDROME DUE TO GLYCOSYLPHOSPHATIDYLINOSITOL DEFICIENCY; PIGM-RELATED CONDITION
Parent terms: is a Glycosylphosphatidylinositol Deficiency
Evidence codes: IAGP association of genotype and phenotype

Genes annotated directly (1):
- PIGM (phosphatidylinositol glycan anchor biosynthesis class M): IAGP from ClinVar; IAGP from OMIM; IAGP from ClinVar PMID:25741868; 1 more
